# MARCH5

Organism: Homo sapiens
Source: miEAA, NPInter mature

microRNAs (22):
hsa-miR-138-2-3p, hsa-miR-142-3p, hsa-miR-143-3p, hsa-miR-18a-3p, hsa-miR-18b-3p, hsa-miR-302a-3p, hsa-miR-302b-3p, hsa-miR-302c-3p, hsa-miR-302d-3p, hsa-miR-302e, hsa-miR-372-3p, hsa-miR-373-3p, hsa-miR-520a-3p, hsa-miR-520b-3p, hsa-miR-520c-3p, hsa-miR-520d-3p, hsa-miR-520e-3p, hsa-miR-520f-3p, hsa-miR-548n, hsa-miR-570-3p, hsa-miR-7-1-3p, hsa-miR-7-2-3p
